# regulation of establishment of planar polarity

Organism: Rattus norvegicus
Source: Gene Ontology annotations
Aspect: biological process
Evidence codes: IEA electronic annotation; ISO sequence orthology

Any process that modulates the rate, frequency or extent of the establishment of planar polarity, the coordinated organization of groups of cells in a tissue, such that they all orient to similar coordinates.

Genes annotated directly (4):
- Pkhd1 (PKHD1 ciliary IPT domain containing fibrocystin/polyductin): involved in, IEA; ISO
- Sapcd2 (suppressor APC domain containing 2): involved in, IEA; ISO
- Sfrp2 (secreted frizzled-related protein 2): acts upstream of or within, ISO | involved in, IEA
- Sfrp5 (secreted frizzled-related protein 5): acts upstream of or within, ISO | involved in, IEA

Genes annotated directly: acts upstream of or within, ISO (4):
- Jhy (junctional cadherin complex regulator)
- Sfrp1 (secreted frizzled-related protein 1)
- Spag6l (sperm associated antigen 6-like)
- Vangl2 (VANGL planar cell polarity protein 2)

Identifier: GO:0090175
Parent terms: is a regulation of animal organ morphogenesis
Regulates: regulates establishment of planar polarity
